MP_ABNORMAL_VISCERAL_YOLK_SAC_MESENCHYME_MORPHOLOGY
Mus musculus, MSigDB 2026.2.Mm, Mammalian Phenotype Ontology

any structural anomaly of the portion of the visceral yolk sac that is derived from mesoderm and consists of mesenchyme

Exact source: MP:0020516

Members (35):
- Bmp4 (bone morphogenetic protein 4)
- Cdh5 (cadherin 5)
- Chm (CHM Rab escort protein)
- Crb2 (crumbs family member 2)
- Cripto (cripto, EGF-CFC family member)
- Csk (c-src tyrosine kinase)
- Elp1 (elongator complex protein 1)
- Eng (endoglin)
- Etv2 (ets variant 2)
- F5 (coagulation factor V)
- Fgfr1 (fibroblast growth factor receptor 1)
- Flt1 (FMS-like tyrosine kinase 1)
- Fn1 (fibronectin 1)
- Foxf1 (forkhead box F1)
- Furin (furin, paired basic amino acid cleaving enzyme)
- Hus1 (HUS1 checkpoint clamp component)
- Kdr (kinase insert domain protein receptor)
- Ldb1 (LIM domain binding 1)
- Lmo2 (LIM domain only 2)
- Mttp (microsomal triglyceride transfer protein)
- Npm1 (nucleophosmin 1)
- Otx2 (orthodenticle homeobox 2)
- Plcg1 (phospholipase C, gamma 1)
- Rapgef2 (Rap guanine nucleotide exchange factor (GEF) 2)
- Rnf7 (ring finger protein 7)
- Rnh1 (ribonuclease/angiogenin inhibitor 1)
- Setd2 (SET domain containing 2)
- Tal1 (T cell acute lymphocytic leukemia 1)
- Tbx20 (T-box 20)
- Tfpi (tissue factor pathway inhibitor)
- Tnrc6a (trinucleotide repeat containing 6a)
- Vegfa (vascular endothelial growth factor A)
- Yap1 (yes-associated protein 1)
- Zfat (zinc finger and AT hook domain containing)
- Zfp36l1 (zinc finger protein 36, C3H type-like 1)
